Lymphatic Metastasis
Homo sapiens, Harmonizome dataset HuGE Navigator Gene-Phenotype Associations

Set type: phenotype
Association: gene-phenotype associations by automated GWAS curation
Measurement: genetic association by text-mining

Genes (240):
PPP1R14A, XAF1, NUDT11, UGT1A1, HLA-A, SLC25A37, AKT2, APC, CYP2C9, ERG, TCF20, KDR, BRCA2, KIR2DL1, MDM2, IQGAP1, MSH2, CYP2C19, KIR2DL3, PDLIM5, FOXE1, F2, XPC, CTLA4, TOX3,
HYAL3, PLAUR, PSMB8, MMP7, MMP14, EGFR, MIR27A, EZH2, MUS81, NR1I2, CYP3A5, TOP2A, FCGR3A, PLAU, NAT2, THBS1, LMTK2, UBE2I, HLA-G, CASP6, ALK, PALB2, JAZF1, CXCL8, ESR2,
SDHB, PIK3CA, LTA, PDGFRA, IL4R, CYP2B6, MTHFR, CLDN7, LACC1, TLR8, CCND1, TLR9, DLX4, ITGA2, GNB3, MAP3K1, MIR21, HMOX1, NKX2-1, NRP1, C1QA, IL1RN, CLDN1, PARP1, PTEN,
HLA-C, XRCC3, CASP9, IGF1, INHBC, MLH1, KIR3DL1, ABCB1, HRAS, SPP1, OBSCN, IL1B, IL2, POPDC3, PIN1, APEX1, IL10, CHEK2, ERCC2, SERPINE1, CD24, GSTT1, CYP2D6, IFNG, CTBP2,
ITGB3, RAP1A, NEIL1, IGF1R, MED12, UQCRB, BID, EPHB4, PTGS2, NKX3-1, CDH17, SMAD6, NOD2, CXCL12, RRP1B, RFC1, CCR2, TYMS, FUT3, BRAF, MYC, KLK3, NBN, TNF, ABCC2,
RASA1, FGFR1, THADA, VEGFA, GSTP1, PGR, CXCR4, EFNA1, ATM, HLA-DQB1, VCP, CDKN1B, SRD5A2, MMP9, MMP8, BRCA1, PPP1R3A, TMC8, PSCA, RIPK2, CDH1, KRAS, SULT1A1, FAS, ERCC5,
F5, EHBP1, POLR2A, XRCC1, BIRC5, TOPBP1, TIRAP, IL6, NOS3, HLA-B, VDR, MMP3, RET, FHIT, CASP3, ESR1, PWAR1, HIF1A, MIR196A2, OGG1, COX6B1, CRP, CDKN2A, MFSD2A, MSH6,
CYP3A4, CASP8, SIPA1, TNFRSF1B, MMP2, HLA-DRB1, NFKB1, MSMB, TRIT1, FUT2, FGFR2, IL4, BCL2L11, KIT, ACE, XRCC2, LIG4, BCL2, IL6R, RAD51, TP53, TLR3, TGFB1, RUNX1, GSTM1,
EGF, MMP1, HPSE, SDHD, AGTR2, MIF, EEFSEC, CTNNB1, IL12B, ITGA6, CASP7, PSMB9, HSD11B1, CELF4, SLCO1B3, POLB, FASLG, ERBB2, MIR146A, SDHC, NME1, SLC22A3, NRAS, TNFRSF10A, TLR4,
TLR10, LSP1, ARNT, FGFR4, ABO, STK11, ERCC1, MIR155, SOD2, FCGR2A, BRMS1, CYP1A1, NEIL2, BIK, MYCL
